Organism: Mus musculus
Source: Alliance of Genome Resources curated wild-type expression (part 1 of 2)
Aspect: anatomical structure

Genes expressed here (500):
- Gli1: (TS13, RNA in situ) PMID:8150204; (TS13, RNA in situ) PMID:21689430; 5 more
- Ephb3: (TS13, RNA in situ) PMID:7947319; (TS12, RNA in situ) PMID:7947319
- Neurod4: (TS16, RNA in situ) PMID:15618518
- Ano1: (TS13, RNA in situ) PMID:19059364
- Pcp4l1: (TS15, RNA in situ) PMID:15053978
- Wnt9a: (TS15, RNA in situ) PMID:26755703
- Fzd2: (TS15, RNA in situ) PMID:17582687
- Dkk2: (TS15, RNA in situ) PMID:10495270
- Hs2st1: (TS16, RT-PCR) PMID:12460940
- Nhlh2: (TS15, RNA in situ) PMID:20059953
- Igdcc3: (TS15, knock-in reporter) PMID:11486040
- Cbx3: (TS15, RNA in situ) PMID:20059953
- Id3: (TS15, RNA in situ) PMID:20059953
- Jarid2: (TS15, RNA in situ) PMID:20059953
- Ephb2: (TS14, RNA in situ) PMID:7947319; (TS15, RNA in situ) PMID:15804564; 7 more
- Ebf3: (TS16, RNA in situ) PMID:9389446; (TS16, RNA in situ) PMID:15618518; 3 more
- Ror1: (TS15, RNA in situ) PMID:11429290
- Rdh5: (TS16, RNA in situ) PMID:9539749
- Cited2: (TS15, knock-in reporter) PMID:15750185; (TS12, RNA in situ) PMID:9533950
- Crabp2: (TS14, RNA in situ) PMID:1333403; (TS14, RNA in situ) PMID:8075432; 3 more
- Ppm1g (protein phosphatase 1G (formerly 2C), magnesium-dependent, gamma isoform): (TS15, knock-in reporter) PMID:23723158
- Trh: (TS14, RNA in situ) PMID:17849455
- Ankfy1: (TS16, RNA in situ) PMID:15618518
- Vangl1: (TS15, RNA in situ) PMID:25038043
- Mcm5: (TS15, RNA in situ) PMID:20059953
- Tenm4: (TS13, RNA in situ) PMID:12915301; (TS15, RNA in situ) PMID:12915301
- Elavl2: (TS15, RNA in situ) PMID:20059953
- Ephb1: (TS15, RNA in situ) PMID:11403717
- Htr2a: (TS14, immunohistochemistry) PMID:10978843
- Zic1: (TS15, RNA in situ) PMID:20059953
- Smarcad1 (SNF2 related chromatin remodeling ATPase with DExD box 1): (TS16, knock-in reporter) PMID:1489724; (TS16, RNA in situ) PMID:1489724
- Lmo1: (TS15, RNA in situ) PMID:20059953
- Rmst: (TS15, RNA in situ) PMID:15872005; (TS15, RNA in situ) PMID:20062813; 2 more
- Hdac9: (TS16, RT-PCR) PMID:34119632
- Mcts2: (TS15, RNA in situ) PMID:24063864
- Barx2 (BarH-like homeobox 2): (TS15, RNA in situ) PMID:9122247
- Selenop (selenoprotein P): (TS15, RNA in situ) PMID:18956332
- Etv5: (TS14, RNA in situ) PMID:11578874; (TS16, RNA in situ) PMID:15618518; 2 more
- Irx1: (TS13, RNA in situ) PMID:9486539; (TS13, RNA in situ) PMID:11472847; 3 more
- Sox9: (TS16, RNA in situ) PMID:15618518
- Sall4: (TS15, RNA in situ) PMID:20059953; (TS15, RNA in situ) PMID:30401915; 1 more
- Sim1: (TS15, RNA in situ) PMID:8927054; (TS15, RNA in situ) PMID:8812055; 1 more
- Cdk13: (TS15, RNA in situ) PMID:24999027; (TS13, RNA in situ) PMID:24999027
- Ndst1: (TS16, RT-PCR) PMID:12460940
- Zfp36l1: (TS15, RNA in situ) PMID:20059953
- Pimreg: (TS15, RNA in situ) PMID:19383357
- Eda (ectodysplasin-A): (TS16, RNA in situ) PMID:12972005
- Daam2: (TS14, RNA in situ) PMID:15533824; (TS13, RNA in situ) PMID:15533824
- Strap (serine/threonine kinase receptor associated protein): (TS16, RT-PCR) PMID:32853992; (TS15, RNA in situ) PMID:33230114
- Neurog2: (TS14, RNA in situ) PMID:9102301; (TS14, RNA in situ) PMID:8948587; 2 more
- Ndn: (TS16, RNA in situ) PMID:14643685
- Gbx2: (TS13, RNA in situ) PMID:16651541; (TS12, RNA in situ) PMID:12799077; 4 more
- Hs6st2: (TS16, RT-PCR) PMID:12460940
- Msx1: (TS15, RNA in situ) PMID:18818376; (TS15, RNA in situ) PMID:9187146; 4 more
- Ptpn23: (TS15, knock-in reporter) PMID:19378249
- Tmeff1: (TS15, RNA in situ) PMID:11025219
- Dmbx1: (TS14, RNA in situ) PMID:11744391; (TS14, RNA in situ) PMID:12111214; 12 more
- Raver2: (TS13, RNA in situ) PMID:16051233
- Id2: (TS15, RNA in situ) PMID:20059953
- Foxb1: (TS13, RNA in situ) PMID:9878737; (TS15, RNA in situ) PMID:9118797; 2 more
- Chrdl1: (TS13, RNA in situ) PMID:11118896; (TS15, RNA in situ) PMID:11118896
- Phox2a: (TS14, RNA in situ) PMID:9374403; (TS15, immunohistochemistry) PMID:9374403; 1 more
- Acp2: (TS16, immunohistochemistry) PMID:23780826
- Dll3 (delta like canonical Notch ligand 3): (TS13, RNA in situ) PMID:9272948; (TS15, RNA in situ) PMID:9272948; 1 more
- Celsr3: (TS15, RNA in situ) PMID:11677057
- Zbtb16: (TS14, RNA in situ) PMID:7892256; (TS13, RNA in situ) PMID:7892256
- Armcx2: (TS15, RNA in situ) PMID:15759267
- Srsf10 (serine and arginine-rich splicing factor 10): (TS15, RNA in situ) PMID:20059953
- Tfap2a: (TS13, RNA in situ) PMID:8622765; (TS15, RNA in situ) PMID:10079236
- Mycl: (TS15, RNA in situ) PMID:20059953
- Gtf2ird1 (general transcription factor II I repeat domain-containing 1): (TS15, immunohistochemistry) PMID:12971990; (TS15, RNA in situ) PMID:10861001; 2 more
- Wfdc2: (TS13, RNA in situ) PMID:18973680
- Cdh4: (TS13, RNA in situ) PMID:10477297
- Lrrtm3: (TS14, RNA in situ) PMID:16860615
- Aimp1: (TS15, RNA in situ) PMID:9770485; (TS15, RNA in situ) PMID:11232242
- Ddi1: (TS15, RNA in situ) PMID:29788202
- Gabpa: (TS15, RNA in situ) PMID:15656975
- Tgif1: (TS15, RNA in situ) PMID:29391420
- Hoxa1: (TS16, RNA in situ) PMID:15618518
- Ntrk2: (TS15, RNA in situ) PMID:2171894
- Irx3: (TS15, immunohistochemistry) PMID:29109536; (TS15, immunohistochemistry) PMID:27151576; 7 more
- Crim1 (cysteine rich transmembrane BMP regulator 1): (TS16, RNA in situ) PMID:10642437
- Sod2: (TS15, RNA in situ) PMID:21710439
- Lpar5: (TS13, RNA in situ) PMID:18924241
- Ppt1: (TS14, RNA in situ) PMID:10611498
- Mllt3: (TS13, knock-in reporter) PMID:19000783
- Arx: (TS16, RNA in situ) PMID:9256348
- B130002B16Rik: (TS15, RNA in situ) PMID:23515577
- Serpine2: (TS15, RNA in situ) PMID:9102311
- Hspg2 (perlecan (heparan sulfate proteoglycan 2)): (TS16, immunohistochemistry) PMID:8951060
- Foxd4: (TS13, RNA in situ) PMID:8530406
- Gpc4: (TS15, RNA in situ) PMID:17107664
- Hes3: (TS14, RNA in situ) PMID:9152013; (TS16, RNA in situ) PMID:9152013; 2 more
- Stmn2: (TS15, RNA in situ) PMID:7789282
- Gli3 (GLI-Kruppel family member GLI3): (TS13, RNA in situ) PMID:8150204; (TS15, RNA in situ) PMID:16571630; 1 more
- Flrt1: (TS15, RNA in situ) PMID:16872596; (TS13, RNA in situ) PMID:18448090; 1 more
- Flrt2: (TS14, RNA in situ) PMID:18448090
- Cbfb: (TS15, RNA in situ) PMID:20059953
- Alyref: (TS15, RNA in situ) PMID:20059953
- Lix1: (TS15, RNA in situ) PMID:12638132
- Kmt2c: (TS14, RNA in situ) PMID:16459028
- Pou3f3: (TS13, RNA in situ) PMID:15872005; (TS12, RNA in situ) PMID:15872005; 1 more
- Nefm: (TS15, immunohistochemistry) PMID:7789282; (TS15, immunohistochemistry) PMID:7544698; 3 more
- Mir219a-1: (TS15, RNA in situ) PMID:26212661; (TS15, RNA in situ) PMID:16369549
- Nr4a2: (TS16, RT-PCR) PMID:17394463
- Lmx1b: (TS15, RNA in situ) PMID:20059953
- Aldh1a1 (aldehyde dehydrogenase family 1, subfamily A1): (TS15, immunohistochemistry) PMID:11025231; (TS15, immunohistochemistry) PMID:10570467; 1 more
- Qpct (glutaminyl-peptide cyclotransferase (glutaminyl cyclase)): (TS15, RNA in situ) PMID:26447138
- Cdh6: (TS15, RNA in situ) PMID:9126293; (TS12, RNA in situ) PMID:9126293
- Irx5: (TS15, RNA in situ) PMID:10704856
- Dnah11 (dynein, axonemal, heavy chain 11): (TS16, RNA in situ) PMID:27340223
- Mcm7 (minichromosome maintenance complex component 7): (TS15, RNA in situ) PMID:20059953
- Epha3: (TS15, RNA in situ) PMID:11403717; (TS15, RNA in situ) PMID:7522971
- Wnt3a: (TS15, RNA in situ) PMID:35831952; (TS15, RNA in situ) PMID:8275860; 1 more
- Prelid2 (PRELI domain containing 2): (TS15, RNA in situ) PMID:19847657
- Tmsb4x: (TS13, RNA in situ) PMID:18973680
- Tle3: (TS12, RNA in situ) PMID:8989517; (TS12, RNA in situ) PMID:8892234; 1 more
- Fgf18: (TS13, RNA in situ) PMID:12736208; (TS15, RNA in situ) PMID:14602678
- Epha2: (TS15, RNA in situ) PMID:11403717
- En2: (TS13, RNA in situ) PMID:10640701; (TS13, RNA in situ) PMID:15872005; 31 more
- Hdac6: (TS16, RT-PCR) PMID:34119632
- Tal2: (TS15, RNA in situ) PMID:20059953
- Dclk1: (TS16, RNA in situ) PMID:17313568
- Sp5: (TS14, RNA in situ) PMID:11231070; (TS12, RNA in situ) PMID:11071760; 7 more
- Kif13a (kinesin family member 13A): (TS15, RNA in situ) PMID:11374900
- Ctnnd2: (TS16, RNA in situ) PMID:16973151; (TS15, RNA in situ) PMID:16973151; 1 more
- Sim2: (TS16, RNA in situ) PMID:15618518
- Sall1: (TS16, RNA in situ) PMID:11231076; (TS15, RNA in situ) PMID:11404093; 1 more
- Rgma: (TS15, RNA in situ) PMID:14678836
- Rdh10: (TS12, RNA in situ) PMID:17849458; (TS15, RNA in situ) PMID:17849458
- Slc39a5: (TS15, RNA in situ) PMID:14613977
- Apod: (TS15, RNA in situ) PMID:11744388
- Plagl1: (TS15, RNA in situ) PMID:16193498; (TS15, RNA in situ) PMID:11578877; 1 more
- Sema3f: (TS15, RNA in situ) PMID:17443771; (TS14, RNA in situ) PMID:17443771
- Plagl2: (TS15, RNA in situ) PMID:16193498
- Nkx2-2: (TS16, RNA in situ) PMID:15618518; (TS15, immunohistochemistry) PMID:15071116; 1 more
- Fgfr3: (TS16, RT-PCR) PMID:12460940
- Hmgb2: (TS15, RNA in situ) PMID:20059953
- H13: (TS15, RNA in situ) PMID:24063864
- P2rx3: (TS15, immunohistochemistry) PMID:12351197
- Dgcr2: (TS15, RNA in situ) PMID:9107688
- Olfml3: (TS15, knock-in reporter) PMID:16172977; (TS13, knock-in reporter) PMID:16172977
- Uhrf1: (TS15, RNA in situ) PMID:20059953
- Hs6st1: (TS16, RT-PCR) PMID:12460940
- Otx1: (TS13, RNA in situ) PMID:8575293; (TS12, RNA in situ) PMID:9895322; 11 more
- Efnb3: (TS13, RNA in situ) PMID:8808709
- Frzb: (TS13, RNA in situ) PMID:9671940; (TS14, RNA in situ) PMID:9671940
- Id4: (TS16, RNA in situ) PMID:15618518
- Sall3: (TS16, RNA in situ) PMID:8798152; (TS16, RNA in situ) PMID:11231076
- Cxcl14 (C-X-C motif chemokine ligand 14): (TS15, RNA in situ) PMID:21038449
- Fgf15: (TS16, RNA in situ) PMID:9310317; (TS14, RNA in situ) PMID:12361972; 6 more
- Nsun2 (NOL1/NOP2/Sun domain family member 2): (TS15, RNA in situ) PMID:23816522
- Hdac2: (TS16, RNA in situ) PMID:20979029
- Mab21l1: (TS16, RNA in situ) PMID:10556287; (TS15, RNA in situ) PMID:10349626
- Sall2: (TS15, RNA in situ) PMID:18818376
- Nog: (TS14, RNA in situ) PMID:19393343; (TS13, RNA in situ) PMID:19393343
- Gja1: (TS13, RNA in situ) PMID:9144923; (TS13, RNA in situ) PMID:14729836
- Hif1a: (TS15, RNA in situ) PMID:20059953
- Notch1: (TS12, RNA in situ) PMID:1426644; (TS13, RNA in situ) PMID:8892234; 1 more
- Hes5 (hes family bHLH transcription factor 5): (TS15, RNA in situ) PMID:20059953; (TS15, RNA in situ) PMID:28648899; 2 more
- Uncx: (TS15, RNA in situ) PMID:9286595; (TS16, RNA in situ) PMID:9286595
- Ntf3: (TS15, knock-in reporter) PMID:8982156; (TS15, knock-in reporter) PMID:8922422
- Foxc1 (forkhead box C1): (TS15, RNA in situ) PMID:20059953
- Efnb1: (TS13, RNA in situ) PMID:8903354; (TS12, RNA in situ) PMID:8903354; 1 more
- Fzd3: (TS15, RNA in situ) PMID:35831952
- Flrt3: (TS13, RNA in situ) PMID:19635589; (TS15, RNA in situ) PMID:16872596; 3 more
- Nuak1: (TS15, RNA in situ) PMID:16715502; (TS15, knock-in reporter) PMID:16715502; 2 more
- Pcna: (TS15, immunohistochemistry) PMID:8645597; (TS14, immunohistochemistry) PMID:24496614
- Limk1: (TS13, RNA in situ) PMID:8541208; (TS15, RNA in situ) PMID:8541208; 1 more
- Foxd3: (TS13, RNA in situ) PMID:9767163
- Rbpj: (TS13, RNA in situ) PMID:7588063
- Epha5: (TS15, RNA in situ) PMID:9221918; (TS14, knock-in reporter) PMID:19326470
- Timeless: (TS16, immunohistochemistry) PMID:12950082
- Hdac5: (TS16, RT-PCR) PMID:34119632
- Lmx1a: (TS15, immunohistochemistry) PMID:28733161; (TS15, RNA in situ) PMID:21689430
- Snca: (TS15, immunohistochemistry) PMID:19885730
- Dmrta2: (TS15, RNA in situ) PMID:21576465
- Nr6a1: (TS15, RNA in situ) PMID:16530751
- Fgf17: (TS12, RNA in situ) PMID:12736208; (TS12, RNA in situ) PMID:14602678; 1 more
- Fscn1: (TS15, RNA in situ) PMID:15465486
- Olfm1: (TS16, RNA in situ) PMID:12385760; (TS15, RNA in situ) PMID:14613977; 2 more
- Sptbn4 (spectrin beta, non-erythrocytic 4): (TS15, RNA in situ) PMID:11294830
- Hdac8: (TS16, RNA in situ) PMID:20979029
- Wnt5b: (TS15, RNA in situ) PMID:35831952
- Ctnnb1: (TS14, immunohistochemistry) PMID:20186915; (TS15, RNA in situ) PMID:20059953
- Irx2: (TS15, RNA in situ) PMID:10704856; (TS15, RNA in situ) PMID:9486539
- Isl1: (TS15, RNA in situ) PMID:20059953; (TS15, knock-in reporter) PMID:23906961; 1 more
- E2f5: (TS15, RNA in situ) PMID:9376316
- Fat1: (TS13, RNA in situ) PMID:10741417
- Hnrnpab: (TS15, RNA in situ) PMID:20059953
- Zfp462: (TS15, RNA in situ) PMID:17207666; (TS15, RNA in situ) PMID:17353115
- Wnt2b: (TS15, RNA in situ) PMID:35831952; (TS16, RNA in situ) PMID:9545553; 1 more
- Hes1: (TS15, RNA in situ) PMID:19609448; (TS12, RNA in situ) PMID:8892234; 1 more
- Ascl1: (TS15, RNA in situ) PMID:20059953; (TS15, RNA in situ) PMID:21172336; 9 more
- Ptma: (TS15, RNA in situ) PMID:7851522
- Tns1: (TS16, RNA in situ) PMID:9087448
- Emx2: (TS15, immunohistochemistry) PMID:9831645
- Lrrtm4: (TS15, RNA in situ) PMID:16860615; (TS16, RNA in situ) PMID:16860615
- Meis2: (TS15, RNA in situ) PMID:9337138; (TS15, RNA in situ) PMID:9337137; 3 more
- Dip2a (disco interacting protein 2 homolog A): (TS15, RNA in situ) PMID:12137943
- Lpar4: (TS13, RNA in situ) PMID:18924241
- Shh: (TS14, RNA in situ) PMID:7916661; (TS13, immunohistochemistry) PMID:7671817; 24 more
- Wnt6: (TS15, RNA in situ) PMID:35831952
- Hipk2: (TS15, RNA in situ) PMID:16537918
- Stra6 (stimulated by retinoic acid gene 6): (TS15, RNA in situ) PMID:9203140
- Patz1: (TS15, RNA in situ) PMID:22886576; (TS15, RNA in situ) PMID:20059953
- Wnt4: (TS15, RNA in situ) PMID:8275860; (TS15, RNA in situ) PMID:35831952
- Etv1: (TS16, RNA in situ) PMID:15618518
- Fzd1: (TS15, RNA in situ) PMID:17582687
- Cthrc1: (TS15, RNA in situ) PMID:18606138; (TS15, RNA in situ) PMID:16678498
- Crebbp (CREB binding protein): (TS14, RNA in situ) PMID:19598128
- Nkx1-2 (NK1 homeobox 2): (TS16, RNA in situ) PMID:7669696
- Mirg: (TS15, RNA in situ) PMID:22033866
- Nkx6-1: (TS15, RNA in situ) PMID:9533954; (TS15, RNA in situ) PMID:20549744
- Nedd9: (TS13, RNA in situ) PMID:25120220
- Shisa3: (TS16, RNA in situ) PMID:17481602
- Fzd8: (TS15, RNA in situ) PMID:35831952
- Yy1: (TS16, RNA in situ) PMID:11861914
- Nkx6-2 (NK6 homeobox 2): (TS15, RNA in situ) PMID:20549744; (TS15, RNA in situ) PMID:9533954
- Thbd: (TS15, knock-in reporter) PMID:8681807
- Esrrg: (TS16, RNA in situ) PMID:15618518
- Lrrtm1: (TS16, RNA in situ) PMID:16860615; (TS14, RNA in situ) PMID:16860615
- Bmpr2: (TS13, RNA in situ) PMID:19393343; (TS14, RNA in situ) PMID:19393343
- Maml3: (TS15, RNA in situ) PMID:17362910
- Mycn: (TS15, RNA in situ)
- Id1: (TS15, RNA in situ) PMID:1426618; (TS15, RNA in situ) PMID:1361374; 1 more
- Mtrr (5-methyltetrahydrofolate-homocysteine methyltransferase reductase): (TS15, knock-in reporter) PMID:17369066
- Bmp4: (TS13, RNA in situ) PMID:19393343; (TS14, RNA in situ) PMID:19393343
- Mcm2: (TS15, RNA in situ) PMID:20059953
- Khdrbs1: (TS15, RNA in situ) PMID:20059953
- Ephb4 (Eph receptor B4): (TS15, RNA in situ) PMID:11403717
- Sod3: (TS15, RNA in situ) PMID:21156216
- Dbx1 (developing brain homeobox 1): (TS15, RNA in situ) PMID:8798145
- Brd2: (TS15, RNA in situ) PMID:19301389
- Ttc6: (TS13, RNA in situ) PMID:22008794; (TS14, RNA in situ) PMID:22008794; 1 more
- Crabp1 (cellular retinoic acid binding protein I): (TS15, immunohistochemistry) PMID:1966832; (TS16, immunohistochemistry) PMID:1966832; 7 more
- Nes: (TS15, immunohistochemistry) PMID:20186915
- Zeb2: (TS15, RNA in situ) PMID:20059953
- Wdr62: (TS15, RNA in situ) PMID:20729831
- Pax6: (TS15, RNA in situ) PMID:8575305; (TS15, RNA in situ) PMID:10518499; 1 more
- Elavl4: (TS15, RNA in situ) PMID:19268448
- Dvl2: (TS14, RNA in situ) PMID:8887313
- Wnt5a: (TS15, RNA in situ) PMID:2279700; (TS15, RNA in situ) PMID:35831952; 1 more
- Rhob: (TS15, RNA in situ) PMID:10906464
- Tle4: (TS14, RNA in situ) PMID:8892234; (TS14, RNA in situ) PMID:9152013; 1 more
- Map3k12: (TS16, immunohistochemistry) PMID:15749080
- Nsun3: (TS15, RNA in situ) PMID:23816522
- Fam181a: (TS16, RNA in situ) PMID:26407640
- Ndst3: (TS16, RT-PCR) PMID:12460940
- Zfp335 (zinc finger protein 335): (TS13, knock-in reporter) PMID:23178126
- Med28: (TS13, RNA in situ) PMID:26445504
- Tfap2e: (TS14, RNA in situ) PMID:15305293; (TS15, RNA in situ) PMID:15305293
- Nr2e1: (TS16, RNA in situ) PMID:15618518
- Zfp398: (TS15, RNA in situ) PMID:20059953
- Fzd9: (TS15, RNA in situ) PMID:35831952; (TS15, RNA in situ) PMID:17582687; 1 more
- Plag1: (TS15, RNA in situ) PMID:16193498
- Med1: (TS14, RNA in situ) PMID:12270043
- Vgll3: (TS13, RNA in situ) PMID:19118645
- Efnb2: (TS15, RNA in situ) PMID:7651410
- Itga4: (TS13, RNA in situ) PMID:11118892
- Hdac1: (TS16, RNA in situ) PMID:20979029
- Arl4a: (TS13, RNA in situ) PMID:10980193
- Fgf10: (TS15, RNA in situ) PMID:12086465

Structure: future midbrain
Identifier: EMAPA:16140
Parent terms: part of future brain
Child terms with annotated genes: future midbrain floor plate (20); future midbrain neural fold (30); future midbrain neural crest (13); future midbrain roof plate (22); future midbrain lateral wall (9); mesencephalic vesicle (17)
